Organism: Mus musculus
Source: Enrichr library KOMP2 Mouse Phenotypes 2022
Set type: genes associated with a phenotype
Resource: https://www.mousephenotype.org/

Genes (15):
Dbr1, Pla2g2d, Mars2, Myh1, Tpcn1, Fam217b, Aqp11, Toe1, Rxfp4, Rin3, Bmp2k, Lpar4, Myo1h, Mrgpre, Sprr3

Gene list: Decreased Urine Magnesium Level (MP:0011436)
